Peptidyl-trna hydrolases (ATRNAH)
Drosophila melanogaster, FlyBase gene groups

Identifier: FBgg0001367
Parent terms: subgroup of Carboxylic ester hydrolases (CEBH)

Members (4):
- CG1307 (uncharacterized protein)
- CG14903 (uncharacterized protein)
- CG17327 (uncharacterized protein)
- CG6094 (uncharacterized protein)
